Compounds and their targets, DGIdb
Organism: Homo sapiens
Each line gives the genes, then the name.

DHODH (inhibitor; ChEMBL, GuideToPharmacology) -> FARUDODSTAT
DHODH (inhibitor; ChEMBL, GuideToPharmacology) -> EMVODODSTAT
DHODH (inhibitor; GuideToPharmacology) -> S312
DHODH (inhibitor; GuideToPharmacology) -> S416
DHODH (inhibitor; GuideToPharmacology) -> DSM705
DHODH (inhibitor; GuideToPharmacology) -> DSM421
DHODH (inhibitor; GuideToPharmacology) -> COMPOUND 19 [PMID: 35925768]
DHODH (inhibitor; GuideToPharmacology) -> BRD9185
DHODH (inhibitor; GuideToPharmacology, TTD) -> ORLUDODSTAT
DHRS9 (DTC) -> (+/-)-HYATELLAQUINONE
DHRS9 (DTC) -> (+)-ZONAROL
DHRS9 (DTC) -> (+)-ISOZONARONE
DHRS9 (DTC) -> SESQUITERPENE O-BENZOQUINONE
DHRS9 (DTC) -> (+/-)-SPONGIAQUINONE
DHRS9 (DTC) -> PROTECTED SIPHONODICTYAL C
DHRS9 (DTC) -> (+/-)-WIEDENDIOL B
DIABLO (NCI) -> CEPHALOSTATIN
DKK1 (CIViC) -> LEVOLEUCOVORIN
DKK1 (TTD) -> PF-04840082
DKK1 (inhibitor; ChEMBL) -> DKN-01
DKK1 (inhibitor; ChEMBL, TTD) -> BHQ-880
DKK3 (TTD) -> REIC gene therapy
DLG4 (TTD) -> NERINETIDE
DLK1 (TTD); MAP3K12 (inhibitor; GuideToPharmacology) -> GDC-0134
DLL3 (TTD) -> CAR T-CELLS AMG 119
DLL3 (binder; CIViC, ChEMBL, TTD) -> ROVALPITUZUMAB TESIRINE
DLL4 (TTD); VEGFA (TTD) -> DILPACIMAB
DLL4 (TTD); VEGFA (TTD) -> NAVICIXIZUMAB
DLL4 (inhibitor; ChEMBL, TTD, TdgClinicalTrial) -> DEMCIZUMAB
DMD (FDA, PharmGKB) -> ETEPLIRSEN
DMD (FDA, PharmGKB) -> GOLODIRSEN
DMD (PharmGKB) -> CASIMERSEN
DMD (PharmGKB) -> VILTOLARSEN
DMD (TTD) -> Biostrophin
DMD (TTD) -> MyoDys
DMD (TTD) -> SUVODIRSEN
DMD (TdgClinicalTrial) -> DYSTROPHIN
DMD (TdgClinicalTrial) -> BMN-044
DNAH8 (TTD) -> LYC-30937
DNASE1L3 (TTD) -> Heteroaryl-cyclopropylamine derivative 3
